acetylgalactosaminyltransferase activity
Rattus norvegicus, Gene Ontology annotations

Catalysis of the transfer of an N-acetylgalactosaminyl residue from UDP-N-acetyl-galactosamine to an oligosaccharide.

Identifier: GO:0008376
Synonyms: GalNAc transferase activity
Parent terms: is a UDP-glycosyltransferase activity; is a hexosyltransferase activity
Child terms with annotated genes: (N-acetylneuraminyl)-galactosylglucosylceramide N-acetylgalactosaminyltransferase activity (1); glycoprotein-fucosylgalactoside alpha-N-acetylgalactosaminyltransferase activity (3); polypeptide N-acetylgalactosaminyltransferase activity (18); N-acetyl-beta-glucosaminyl-derivative 4-beta-N-acetylgalactosaminyltransferase activity (2); alpha-1,4-N-acetylgalactosaminyltransferase activity (1); N-acetylneuraminylgalactosylglucosylceramide beta-1,4-N-acetylgalactosaminyltransferase activity (1); glucuronylgalactosylproteoglycan 4-beta-N-acetylgalactosaminyltransferase activity (3); glucuronosyl-N-acetylgalactosaminyl-proteoglycan 4-beta-N-acetylgalactosaminyltransferase activity (5); galactosylgalactosylglucosylceramide beta-D-acetylgalactosaminyltransferase activity (1)
Aspect: molecular function
Evidence codes: IBA biological aspect of ancestor; IDA direct assay; IEA electronic annotation; ISO sequence orthology

Genes annotated directly (7):
- B3galnt2 (beta-1,3-N-acetylgalactosaminyltransferase 2): enables, ISO
- B4galnt1 (beta-1,4-N-acetyl-galactosaminyl transferase 1): enables, IDA PMID:1606358; IDA PMID:3140234; IDA PMID:7980468; IBA; 1 more
- B4galnt2 (beta-1,4-N-acetyl-galactosaminyl transferase 2): enables, IEA; ISO
- B4galnt3 (beta-1,4-N-acetyl-galactosaminyl transferase 3): enables, IBA; IEA; ISO
- B4galnt4 (beta-1,4-N-acetyl-galactosaminyl transferase 4): enables, IBA; IEA; ISO
- Csgalnact1 (chondroitin sulfate N-acetylgalactosaminyltransferase 1): enables, ISO
- Csgalnact2 (chondroitin sulfate N-acetylgalactosaminyltransferase 2): enables, IEA; ISO

Shown not to apply (2):
- Chpf (chondroitin polymerizing factor)
- Chpf2 (chondroitin polymerizing factor 2): enables, ISO

Further genes annotated to more specific terms (26):
- Abo (ABO, alpha 1-3-N-acetylgalactosaminyltransferase and alpha 1-3-galactosyltransferase)
- Abo2 (histo-blood group ABO system transferase 2)
- Abo3 (histo-blood group ABO system transferase 3)
- B3galnt1 (beta-1,3-N-acetylgalactosaminyltransferase 1 (globoside blood group))
- Chpf (chondroitin polymerizing factor)
- Chsy1 (chondroitin sulfate synthase 1)
- Chsy3 (chondroitin sulfate synthase 3)
- Extl2 (exostosin-like glycosyltransferase 2)
- Galnt1 (polypeptide N-acetylgalactosaminyltransferase 1)
- Galnt10 (polypeptide N-acetylgalactosaminyltransferase 10)
- Galnt11 (polypeptide N-acetylgalactosaminyltransferase 11)
- Galnt12 (polypeptide N-acetylgalactosaminyltransferase 12)
- Galnt13 (polypeptide N-acetylgalactosaminyltransferase 13)
- Galnt14 (polypeptide N-acetylgalactosaminyltransferase 14)
- Galnt15 (polypeptide N-acetylgalactosaminyltransferase 15)
- Galnt16 (polypeptide N-acetylgalactosaminyltransferase 16)
- Galnt17 (polypeptide N-acetylgalactosaminyltransferase 17)
- Galnt18 (polypeptide N-acetylgalactosaminyltransferase 18)
- Galnt2 (polypeptide N-acetylgalactosaminyltransferase 2)
- Galnt3 (polypeptide N-acetylgalactosaminyltransferase 3)
- Galnt4 (polypeptide N-acetylgalactosaminyltransferase 4)
- Galnt5 (polypeptide N-acetylgalactosaminyltransferase 5)
- Galnt6 (polypeptide N-acetylgalactosaminyltransferase 6)
- Galnt7 (polypeptide N-acetylgalactosaminyltransferase 7)
- Galnt9 (polypeptide N-acetylgalactosaminyltransferase 9)
- Galntl6 (polypeptide N-acetylgalactosaminyltransferase-like 6)
